Organism: Caenorhabditis elegans
Source: TransmiR v3, ChIP-seq

Level 1: binding at a predicted promoter (1):
cel-mir-249

Transcription factor: mis-12 (uncharacterized protein)
